Relations of Homo sapiens ADGRG1 in curated interaction databases, through Pathway Commons

ADGRG1 interacts with ADAM18 (BioGRID) [PMID 33961781]; ADRB2 (BioGRID) [PMID 24561123]; ALPP (BioGRID) [PMID 33961781]; ARRB2 (BioGRID) [PMID 21708946]; BRICD5 (BioGRID) [PMID 33961781]; BTNL2 (BioGRID) [PMID 33961781]; C1QTNF9B (BioGRID) [PMID 33961781]; C5AR1 (BioGRID) [PMID 33961781]; CBLN4 (BioGRID) [PMID 33961781]; CCR9 (IntAct/BioGRID) [PMID 28298427]; CD9 (IntAct) [PMID 26686862]; CLEC4E (BioGRID) [PMID 33961781]; CST9L (BioGRID) [PMID 33961781]; DNAJB9 (BioGRID) [PMID 33961781]; DRD2 (IntAct/BioGRID) [PMID 28298427]; DUOXA2 (BioGRID) [PMID 33961781]; EFNA2 (BioGRID) [PMID 33961781]; ELSPBP1 (BioGRID) [PMID 33961781]; EPHA7 (BioGRID) [PMID 33961781]; ESR1 (IntAct/BioGRID) [PMID 31527615]; FBXO2 (BioGRID) [PMID 33961781]; FBXO6 (BioGRID) [PMID 33961781]; GGH (BioGRID) [PMID 33961781]; GP9 (BioGRID) [PMID 33961781]; GPR182 (BioGRID) [PMID 33961781].
ADGRG1 interacts with HLA-DRA (BioGRID) [PMID 33961781]; HLA-G (BioGRID) [PMID 33961781]; HM13 (BioGRID) [PMID 33961781]; HNRNPL (BioGRID) [PMID 28611215]; IGLL5 (BioGRID) [PMID 33961781]; IL5RA (BioGRID) [PMID 33961781]; KLK15 (BioGRID) [PMID 33961781]; LIPG (BioGRID) [PMID 33961781]; LY86 (BioGRID) [PMID 33961781]; LYPD1 (BioGRID) [PMID 33961781]; LYZL1 (BioGRID) [PMID 33961781]; MAPT (IntAct) [PMID 35063084]; MFAP4 (BioGRID) [PMID 33961781]; NAGA (BioGRID) [PMID 33961781]; NXPH3 (BioGRID) [PMID 33961781]; OR1D4 (BioGRID) [PMID 33961781]; PCDHB7 (BioGRID) [PMID 33961781]; PDGFRA (BioGRID) [PMID 33961781]; PRG2 (BioGRID) [PMID 33961781]; PSCA (BioGRID) [PMID 33961781]; PTCH1 (BioGRID) [PMID 33961781]; SDF2L1 (BioGRID) [PMID 33961781]; SFTPC (BioGRID) [PMID 33961781]; SLURP1 (BioGRID) [PMID 33961781]; SPPL2B (BioGRID) [PMID 33961781].
ADGRG1 interacts with ST8SIA5 (BioGRID) [PMID 33961781]; TGOLN2 (BioGRID) [PMID 35696571]; TMEM106A (BioGRID) [PMID 33961781]; TMEM170A (BioGRID) [PMID 33961781]; TRIM67 (BioGRID) [PMID 36215168]; TSHR (BioGRID) [PMID 33961781]; VIPR2 (BioGRID) [PMID 33961781]; ZACN (BioGRID) [PMID 33961781].
ADGRG1 is in a complex with CD81 (CORUM) [PMID 15004227]; GNA11 (CORUM) [PMID 15004227]; GNAQ (CORUM) [PMID 15004227]; GNB1 (CORUM) [PMID 15004227].